# Kupffer's vesicle

Organism: Danio rerio
Source: FishEnrichr library Anatomy GeneRIF Predicted zscore
Set type: genes predicted for the term from their co-expression with genes already linked to it

Genes (56):
- cxcr4a (C-X-C motif chemokine receptor 4a)
- sae1 (SUMO1 activating enzyme subunit 1)
- apela (apelin receptor early endogenous ligand)
- ehd1b (EH domain containing 1b)
- her7 (hairy and enhancer of split related-7)
- hdac1 (histone deacetylase 1)
- frem1b (Fras1 related extracellular matrix 1b)
- ahi1 (Abelson helper integration site 1)
- itga5 (integrin subunit alpha 5)
- nppb (natriuretic peptide B)
- rbmx (RNA binding motif protein X-linked)
- hmmr (hyaluronan mediated motility receptor)
- ncln (nicalin)
- tbx16 (T-box transcription factor 16)
- oc90 (otoconin 90)
- vrtn (vertebrae development associated)
- noto (notochord homeobox)
- uhrf1 (ubiquitin-like with PHD and ring finger domains 1)
- rac1a (Rac family small GTPase 1a)
- ddx27 (DEAD-box helicase 27)
- ift172 (intraflagellar transport 172)
- ctcf (CCCTC-binding factor (zinc finger protein))
- aldh1a2 (aldehyde dehydrogenase 1 family, member A2)
- ift57 (intraflagellar transport 57 homolog (Chlamydomonas))
- cyp11a1.1 (cytochrome P450 family 11 subfamily A member 1, tandem duplicate 1)
- ccnd1 (cyclin D1)
- ruvbl1 (RuvB-like AAA ATPase 1)
- dzip1l (DAZ interacting zinc finger protein 1 like)
- gsdf (gonadal somatic cell derived factor)
- cetn4 (centrin 4)
- mych (myelocytomatosis oncogene homolog)
- smo (smoothened, frizzled class receptor)
- nr2e1 (nuclear receptor subfamily 2, group E, member 1)
- vox (ventral homeobox)
- snai1a (snail family zinc finger 1a)
- wnt8-2 (protein Wnt-8a ORF2)
- fbl (fibrillarin rRNA 2'-O-methyltransferase)
- tp53 (tumor protein p53)
- dvl2 (dishevelled segment polarity protein 2)
- brd2a (bromodomain containing 2a)
- etv4 (ETS variant transcription factor 4)
- tmem67 (transmembrane protein 67)
- tdgf1 (teratocarcinoma-derived growth factor 1)
- map9 (microtubule-associated protein 9)
- klf17 (KLF transcription factor 17)
- fzd7b (frizzled class receptor 7b)
- sox3 (SRY-box transcription factor 3)
- pou5f3 (POU domain, class 5, transcription factor 3)
- sox11b (SRY-box transcription factor 11b)
- dld (deltaD)
- smarca4a (SWI/SNF related BAF chromatin remodeling complex subunit ATPase 4a)
- cdkl1 (cyclin dependent kinase like 1 (CDC2 related kinase))
- ddx39ab (DExD-box helicase 39Ab)
- sox7 (SRY-box transcription factor 7)
- slc2a10 (solute carrier family 2 member 10)
- kif11 (kinesin family member 11)
